Organism: Homo sapiens
Source: Enrichr library Rare Diseases AutoRIF Gene Lists
Set type: genes associated with a disease
Resource: https://amp.pharm.mssm.edu/geneshot/

Genes (14):
ASL ADA ATIC HPRT1 ADSS2 MECP2 PNP GARS1 ADSL UMPS ADO GART TRIO ACE

Set: Adenylosuccinase deficiency
